regulation of cell proliferation involved in kidney morphogenesis (GO:0061006)
Rattus norvegicus, miEAA, GO Annotations indirect mature

microRNAs (1):
rno-miR-499-5p
